SCH772984
Homo sapiens, Probes & Drugs

Targets (15):
- MAPK1 (mitogen-activated protein kinase 1): biochemical pActivity 6.63
- MAPK3 (mitogen-activated protein kinase 3): biochemical pActivity 7.38
- HASPIN (histone H3 associated protein kinase): biochemical pActivity 6.46
- STK17A (serine/threonine kinase 17a): biochemical pActivity 6.94
- CLK1 (CDC like kinase 1): biochemical pActivity 6.29
- MINK1 (misshapen like kinase 1): biochemical pActivity 6.03
- MAPK8 (mitogen-activated protein kinase 8): biochemical pActivity 5.97
- PRKD1 (protein kinase D1): biochemical pActivity 6.27
- TTK (TTK protein kinase): biochemical pActivity 6.71
- MAPK9 (mitogen-activated protein kinase 9): biochemical pActivity 6.11
- AURKC (aurora kinase C): biochemical pActivity 6.24
- CLK2 (CDC like kinase 2): biochemical pActivity 6.98
- MAPK10 (mitogen-activated protein kinase 10): biochemical pActivity 6.2
- MAP2K3 (mitogen-activated protein kinase kinase 3): biochemical pActivity 6.52
- MAP4K4 (mitogen-activated protein kinase kinase kinase kinase 4): biochemical pActivity 6.3
